GO term: regulation of intracellular signal transduction
Species: Schizosaccharomyces pombe
Database: Gene Ontology annotations
Description: Any process that modulates the frequency, rate or extent of intracellular signal transduction.
Identifier: GO:1902531
Synonyms: regulation of intracellular signaling cascade; regulation of intracellular signaling chain
Parent terms: is a regulation of signal transduction
Regulates: regulates intracellular signal transduction
Child terms with annotated genes: regulation of TOR signaling (43); regulation of hippo signaling (1); regulation of MAPK cascade (38); regulation of calcium-mediated signaling (4); regulation of small GTPase mediated signal transduction (35); regulation of stress-activated protein kinase signaling cascade (13); regulation of cAMP/PKA signal transduction (1); regulation of cell cycle checkpoint (11); negative regulation of intracellular signal transduction (76); positive regulation of intracellular signal transduction (49); regulation of SREBP signaling pathway (4)
Aspect: biological process
Evidence codes: IEA electronic annotation

Genes annotated directly (1):
- pab1 (serine/threonine protein phosphatase PP2A regulatory subunit B-55 Pab1): involved in, IEA

Further genes annotated to more specific terms (130):
klp5, sxa2, psr1, ubr1, csc4, rho1, csc2, sea4, pck2, npr3, hhp1, cdc16, mpr1, tpx1, hhp2, mak3, paa1, cpc2, tdh1, ptr2, rgs1, iml1, ste4, mak2, vam6,
spc7, tip41, ecl3, pmk1, sea3, cdc2, pib2, ssp1, lam3, etd1, cgs2, mam2, sid4, lam4, pek1, mfm3, ssp2, seh1, shk2, csc3, par2, ste6, tsc1, map3, pyp2,
lam2, fin1, sos7, nro1, pom1, pyp1, SPOM_SPAC18B11.11, klp6, gpa1, tap42, sec73, gad8, ras1, mfm2, rnc1, lam1, par1, ppa3, gcn2, sea2, clp1, ppa2, mfm1, spo7, ecl1,
ric1, cmk1, rhp6, mtl2, syt22, pmp1, ade3, ptc1, sec74, ypt71, bhd1, sec13, ypa2, bub3, dnt1, dis2, sec71, ecl2, rhb1, sec72, byr4, ptc4, gtr1, ste7, ppk32,
rgp1, rga4, fil1, dma1, tsc2, gea1, rga7, npr2, ofd1, csc1, map2, ppb1, ckk2, ubc11, rgf1, ppe1, pck1, ptc3, SPOM_SPCC297.05, fnp1, rga5, rho2, gtr2, shk1, ark1,
ryh1, plo1, gap1, gcn3, mcs4
